Organism: Homo sapiens
Source: miEAA, GO Annotations indirect mature

microRNAs (229):
hsa-miR-149-3p, hsa-miR-194-5p, hsa-miR-6883-5p, hsa-miR-1306-5p, hsa-miR-190b-5p, hsa-miR-4737, hsa-miR-200c-3p, hsa-miR-153-3p, hsa-miR-1297, hsa-miR-3911, hsa-miR-135a-5p, hsa-miR-449a, hsa-miR-6870-5p, hsa-miR-96-5p, hsa-let-7d-5p, hsa-miR-764, hsa-miR-3118, hsa-miR-147a, hsa-miR-383-3p, hsa-miR-103a-3p, hsa-miR-525-5p, hsa-miR-3136-5p, hsa-miR-24-2-5p, hsa-let-7i-5p, hsa-miR-708-5p,
hsa-miR-34a-3p, hsa-miR-30b-5p, hsa-miR-335-5p, hsa-miR-4742-5p, hsa-miR-215-5p, hsa-miR-6797-5p, hsa-miR-6502-3p, hsa-miR-5698, hsa-miR-3152-3p, hsa-miR-6513-3p, hsa-miR-18a-5p, hsa-miR-6077, hsa-miR-4772-3p, hsa-miR-4282, hsa-miR-33b-5p, hsa-miR-4500, hsa-miR-7111-5p, hsa-miR-548ae-3p, hsa-miR-122-5p, hsa-miR-4525, hsa-miR-375-3p, hsa-miR-23a-3p, hsa-miR-331-3p, hsa-miR-3198, hsa-miR-451a,
hsa-miR-670-3p, hsa-miR-30a-5p, hsa-miR-888-3p, hsa-miR-6785-5p, hsa-miR-744-5p, hsa-miR-195-5p, hsa-miR-5583-3p, hsa-miR-7844-5p, hsa-miR-205-5p, hsa-miR-192-5p, hsa-miR-6857-3p, hsa-miR-448, hsa-miR-876-5p, hsa-miR-197-3p, hsa-miR-184, hsa-miR-4455, hsa-miR-376c-3p, hsa-miR-497-5p, hsa-miR-4677-3p, hsa-miR-335-3p, hsa-miR-196b-5p, hsa-miR-1539, hsa-miR-4522, hsa-miR-125a-5p, hsa-let-7b-5p,
hsa-miR-548x-3p, hsa-miR-3065-3p, hsa-miR-125b-5p, hsa-miR-15a-5p, hsa-miR-126-3p, hsa-miR-5585-3p, hsa-miR-196a-5p, hsa-miR-574-5p, hsa-miR-365a-3p, hsa-miR-625-5p, hsa-miR-499a-3p, hsa-miR-17-5p, hsa-miR-30d-5p, hsa-miR-498-5p, hsa-miR-644a, hsa-miR-4513, hsa-miR-3190-3p, hsa-miR-4743-3p, hsa-miR-6787-3p, hsa-miR-1322, hsa-miR-345-5p, hsa-miR-7-5p, hsa-miR-6516-3p, hsa-miR-26a-5p, hsa-miR-15b-5p,
hsa-miR-1275, hsa-miR-3161, hsa-miR-2276-3p, hsa-miR-200b-3p, hsa-miR-136-5p, hsa-miR-9-5p, hsa-miR-34c-5p, hsa-miR-4703-3p, hsa-miR-607, hsa-miR-181a-5p, hsa-let-7a-5p, hsa-miR-181b-5p, hsa-miR-513c-3p, hsa-miR-4728-5p, hsa-miR-548am-3p, hsa-miR-523-3p, hsa-miR-4439, hsa-miR-494-3p, hsa-miR-503-3p, hsa-miR-29b-3p, hsa-miR-4756-3p, hsa-miR-4499, hsa-miR-6825-5p, hsa-miR-548c-3p, hsa-miR-4524b-3p,
hsa-miR-3606-3p, hsa-miR-125a-3p, hsa-miR-1284, hsa-miR-3167, hsa-miR-3934-5p, hsa-miR-6505-5p, hsa-miR-145-5p, hsa-miR-148a-3p, hsa-miR-1-3p, hsa-miR-603, hsa-miR-139-5p, hsa-miR-223-3p, hsa-miR-206, hsa-miR-211-5p, hsa-miR-34a-5p, hsa-miR-30e-5p, hsa-miR-484, hsa-miR-548j-3p, hsa-miR-4458, hsa-miR-3919, hsa-miR-9500, hsa-miR-181c-5p, hsa-miR-21-5p, hsa-miR-488-5p, hsa-miR-20a-5p,
hsa-miR-324-5p, hsa-miR-34b-3p, hsa-miR-182-5p, hsa-miR-873-3p, hsa-miR-4698, hsa-miR-34b-5p, hsa-miR-191-3p, hsa-miR-621, hsa-let-7e-5p, hsa-miR-4679, hsa-miR-204-5p, hsa-let-7g-5p, hsa-miR-181d-5p, hsa-miR-214-3p, hsa-miR-548aq-3p, hsa-miR-4309, hsa-miR-8063, hsa-miR-1238-3p, hsa-miR-92a-3p, hsa-miR-3664-5p, hsa-miR-4723-5p, hsa-miR-513a-3p, hsa-miR-224-5p, hsa-miR-106a-3p, hsa-miR-3180-5p,
hsa-miR-143-3p, hsa-miR-4465, hsa-miR-132-3p, hsa-miR-4652-3p, hsa-miR-429, hsa-miR-16-1-3p, hsa-miR-4665-5p, hsa-miR-4786-5p, hsa-miR-15a-3p, hsa-miR-29c-3p, hsa-miR-134-5p, hsa-miR-98-5p, hsa-miR-146a-5p, hsa-miR-1915-3p, hsa-miR-26a-1-3p, hsa-miR-381-5p, hsa-miR-5010-5p, hsa-miR-6080, hsa-miR-599, hsa-miR-4645-3p, hsa-miR-216b-3p, hsa-miR-186-5p, hsa-miR-135b-5p, hsa-miR-4517, hsa-miR-19a-3p,
hsa-let-7f-5p, hsa-miR-6833-5p, hsa-miR-5003-3p, hsa-miR-486-5p, hsa-miR-548aj-3p, hsa-miR-1249-5p, hsa-miR-503-5p, hsa-miR-4635, hsa-miR-4464, hsa-miR-26b-5p, hsa-miR-320a-3p, hsa-miR-16-5p, hsa-miR-30c-5p, hsa-miR-106a-5p, hsa-miR-29a-3p, hsa-miR-637, hsa-miR-5681a, hsa-miR-6867-5p, hsa-miR-4668-5p, hsa-miR-548ah-3p, hsa-miR-615-3p, hsa-miR-580-3p, hsa-miR-630, hsa-miR-520a-5p, hsa-miR-4653-3p,
hsa-miR-1260b, hsa-miR-6855-3p, hsa-miR-4748, hsa-let-7c-5p

microRNA set: B cell proliferation (GO:0042100)
